Organism: Homo sapiens
Source: miEAA, miRWalk GO mature

microRNAs (120):
- hsa-let-7a-5p
- hsa-let-7b-5p
- hsa-let-7c-5p
- hsa-let-7d-5p
- hsa-let-7e-5p
- hsa-let-7f-1-3p
- hsa-let-7f-5p
- hsa-miR-1-3p
- hsa-miR-100-5p
- hsa-miR-101-3p
- hsa-miR-103a-3p
- hsa-miR-10a-5p
- hsa-miR-10b-5p
- hsa-miR-1180-3p
- hsa-miR-1226-3p
- hsa-miR-1229-3p
- hsa-miR-124-3p
- hsa-miR-125a-5p
- hsa-miR-125b-5p
- hsa-miR-1260b
- hsa-miR-1296-5p
- hsa-miR-1301-3p
- hsa-miR-1303
- hsa-miR-1307-3p
- hsa-miR-130b-3p
- hsa-miR-130b-5p
- hsa-miR-133b
- hsa-miR-149-5p
- hsa-miR-151a-5p
- hsa-miR-155-5p
- hsa-miR-15b-5p
- hsa-miR-16-5p
- hsa-miR-17-3p
- hsa-miR-17-5p
- hsa-miR-182-5p
- hsa-miR-183-5p
- hsa-miR-186-5p
- hsa-miR-18a-3p
- hsa-miR-18a-5p
- hsa-miR-18b-5p
- hsa-miR-191-5p
- hsa-miR-192-5p
- hsa-miR-193a-3p
- hsa-miR-193b-3p
- hsa-miR-194-5p
- hsa-miR-196a-5p
- hsa-miR-197-3p
- hsa-miR-19b-3p
- hsa-miR-200a-3p
- hsa-miR-200c-3p
- hsa-miR-20a-5p
- hsa-miR-21-5p
- hsa-miR-210-3p
- hsa-miR-215-5p
- hsa-miR-218-5p
- hsa-miR-22-5p
- hsa-miR-221-3p
- hsa-miR-222-3p
- hsa-miR-224-5p
- hsa-miR-23a-3p
- hsa-miR-23b-3p
- hsa-miR-24-3p
- hsa-miR-25-3p
- hsa-miR-26a-5p
- hsa-miR-26b-5p
- hsa-miR-27b-3p
- hsa-miR-28-5p
- hsa-miR-296-3p
- hsa-miR-29a-3p
- hsa-miR-29b-3p
- hsa-miR-30a-3p
- hsa-miR-30a-5p
- hsa-miR-30b-5p
- hsa-miR-30c-5p
- hsa-miR-320a-3p
- hsa-miR-320b
- hsa-miR-320c
- hsa-miR-324-3p
- hsa-miR-324-5p
- hsa-miR-330-3p
- hsa-miR-331-3p
- hsa-miR-339-5p
- hsa-miR-342-3p
- hsa-miR-34a-5p
- hsa-miR-34b-5p
- hsa-miR-34c-5p
- hsa-miR-363-3p
- hsa-miR-374b-5p
- hsa-miR-375-3p
- hsa-miR-421
- hsa-miR-423-3p
- hsa-miR-423-5p
- hsa-miR-424-3p
- hsa-miR-425-5p
- hsa-miR-450a-5p
- hsa-miR-455-3p
- hsa-miR-484
- hsa-miR-500a-5p
- hsa-miR-503-5p
- hsa-miR-504-5p
- hsa-miR-505-5p
- hsa-miR-542-5p
- hsa-miR-548b-3p
- hsa-miR-615-3p
- hsa-miR-652-3p
- hsa-miR-671-5p
- hsa-miR-7-5p
- hsa-miR-744-5p
- hsa-miR-760
- hsa-miR-874-3p
- hsa-miR-877-3p
- hsa-miR-877-5p
- hsa-miR-92a-3p
- hsa-miR-92b-3p
- hsa-miR-93-3p
- hsa-miR-93-5p
- hsa-miR-935
- hsa-miR-96-5p
- hsa-miR-98-5p
- hsa-miR-99a-5p

microRNA set: GO0005681 spliceosomal complex
